Organism: Sus scrofa
Source: Gene Ontology annotations
Aspect: cellular component
Evidence codes: IEA electronic annotation

Genes annotated directly (1):
- LRRK2 (leucine rich repeat kinase 2): located in, IEA

GO term: caveola neck
A membrane microdomain that forms a necklace around the bulb (crater) of a caveola. Intramembrane particles are concentrated in this region and cytoskeletal components, including actin, are highly enriched in the area underlying it.
Identifier: GO:0099400
Parent terms: is a plasma membrane region; is a membrane microdomain; part of caveola
